# rheumatic myocarditis

Organism: Rattus norvegicus
Source: Alliance of Genome Resources disease annotations
Evidence codes: IEA electronic annotation

Associated genes (4):
- Sele (selectin E): marker via orthology, IEA based on SELE (Hsa)
- Gsn (gelsolin): marker via orthology, IEA based on GSN (Hsa)
- Icam1 (intercellular adhesion molecule 1): marker via orthology, IEA based on ICAM1 (Hsa)
- Vcam1 (vascular cell adhesion molecule 1): marker via orthology, IEA based on VCAM1 (Hsa)

Identifier: DOID:8481
Synonyms: active rheumatic fever with myocarditis; acute rheumatic carditis; acute rheumatic myocarditis; Rheumatic degeneration of myocardium; rheumatic fever with myocarditis; rheumatoid myocarditis
Parent terms: is a rheumatic heart disease; is a bacterial infectious disease; is a myocarditis
